Organism: Homo sapiens
Source: miEAA, miRTarBase mature

microRNAs (2):
hsa-miR-125b-5p, hsa-miR-122-5p

microRNA set: PRKRA
